Organism: Mus musculus
Source: Gene Ontology annotations
Aspect: cellular component
Evidence codes: IEA electronic annotation; ISO sequence orthology; ISS sequence or structural similarity

Genes annotated directly (1):
- Serpina5 (serine (or cysteine) peptidase inhibitor, clade A, member 5): part of, ISS; IEA; ISO

GO term: protein C inhibitor-TMPRSS7 complex
A heterodimeric protein complex that contains protein C inhibitor (SERPINA5) and transmembrane protease serine 7 (TMPRSS7); formation of the complex inhibits the serine protease activity of transmembrane protease serine 7.
Identifier: GO:0036024
Synonyms: PCI-TMPRSS7 complex; plasma serine protease inhibitor-TMPRSS7 complex; protein C inhibitor-matriptase-3 complex; protein C inhibitor-transmembrane protease serine 7 complex; serpin A5-TMPRSS7 complex; SERPINA5-TMPRSS7 complex
Parent terms: is a serine protease inhibitor complex
